Frmd4b
Mus musculus, miEAA, NPInter mature

microRNAs (13):
mmu-miR-103-3p, mmu-miR-107-3p, mmu-miR-15a-5p, mmu-miR-15b-5p, mmu-miR-16-5p, mmu-miR-1907, mmu-miR-195a-5p, mmu-miR-322-5p, mmu-miR-497a-5p, mmu-miR-503-5p, mmu-miR-6342, mmu-miR-6353, mmu-miR-6419
